# SLC16A9

Organism: Homo sapiens
Source: miEAA, NPInter mature

microRNAs (7):
- hsa-miR-154-3p
- hsa-miR-194-5p
- hsa-miR-326
- hsa-miR-330-3p
- hsa-miR-378a-5p
- hsa-miR-409-5p
- hsa-miR-548v
